# GOMF_MDM2_MDM4_FAMILY_PROTEIN_BINDING

Organism: Mus musculus
Source: MSigDB 2026.2.Mm, GO molecular function

MDM2/MDM4 family protein binding

Members (14):
Rps20, Bcl2l1, Marchf7, Rpl37, Rps15, Rfwd3, Ppara, Trp73, Cdk5rap3, Cdkn2a, Cdkn2b, Trp63, Trp53, Psme3

Exact source: GO:0097371
